Organism: Homo sapiens
Source: Gene Ontology annotations
Aspect: biological process
Evidence codes: IDA direct assay; IEA electronic annotation; IMP mutant phenotype; ISS sequence or structural similarity

Genes annotated directly (4):
- DHX58 (DExH-box helicase 58): involved in, ISS; IEA
- ANKRD17 (ankyrin repeat domain 17): involved in, IDA PMID:22328336
- DDX60 (DExD/H-box helicase 60): involved in, IMP PMID:21791617
- USP17L2 (ubiquitin specific peptidase 17 like family member 2): involved in, IMP PMID:20368735

GO term: positive regulation of MDA-5 signaling pathway
Any process that activates or increases the frequency, rate or extent of MDA-5 signaling pathway.
Identifier: GO:1900245
Synonyms: positive regulation of IFIH1 signaling pathway; positive regulation of MDA-5 signalling pathway; positive regulation of melanoma differentiation-associated gene 5 signaling pathway; up regulation of IFIH1 signaling pathway; up regulation of MDA-5 signaling pathway; up regulation of melanoma differentiation-associated gene 5 signaling pathway
Parent terms: is a positive regulation of immune effector process; is a regulation of MDA-5 signaling pathway; is a positive regulation of pattern recognition receptor signaling pathway; is a positive regulation of intracellular signal transduction
Regulates: positively regulates MDA-5 signaling pathway
